Organism: Homo sapiens
Source: Enrichr library PFOCR Pathways 2023
Set type: genes read from a pathway figure of a published paper
Resource: https://pfocr.wikipathways.org/

Genes (14):
IGF1, TSC1, MTOR, PDK1, PDK2, INS, FAS, RHEB, F2, TSC2, CD36, INSR, HNF4A, INS2

Gene list: PMC6472122 F5
Study: PMC6472122
